GAL3 (transcriptional regulator GAL3)
Saccharomyces cerevisiae, TFLink, small- and large-scale evidence

Targets (79):
- ALD6 (aldehyde dehydrogenase (NADP(+)) ALD6)
- APT1 (adenine phosphoribosyltransferase APT1)
- AQR1 (Aqr1p)
- ATG19 (Atg19p)
- BAT2 (branched-chain-amino-acid transaminase BAT2)
- BIK1 (Bik1p)
- BMH2 (14-3-3 family protein BMH2)
- CAR2 (ornithine-oxo-acid transaminase)
- CDC21 (thymidylate synthase)
- CLN1 (cyclin CLN1)
- CPR6 (peptidylprolyl isomerase CPR6)
- CRP1 (Crp1p)
- CSI2 (Csi2p)
- CWP1 (Cwp1p)
- DGK1 (diacylglycerol kinase)
- DOT1 (histone methyltransferase DOT1)
- DSK2 (ubiquitin domain-containing protein DSK2)
- ERJ5 (Erj5p)
- ETR1 (enoyl-)
- FET3 (ferroxidase FET3)
- FRE3 (ferric-chelate reductase)
- FRE4 (ferric-chelate reductase)
- GCV1 (glycine decarboxylase subunit T)
- GCV2 (glycine decarboxylase subunit P)
- GPX2 (glutathione peroxidase GPX2)
- HIF1 (Hif1p)
- HSP82 (Hsp90 family chaperone HSP82)
- ICT1 (lysophosphatidic acid acyltransferase ICT1)
- INO2 (Ino2p)
- IZH2 (PAQR-type receptor)
- IZH4 (Izh4p)
- KEG1 (Keg1p)
- LGE1 (Lge1p)
- MDH2 (malate dehydrogenase MDH2)
- MRX10 (Mrx10p)
- MSS1 (Mss1p)
- MUB1 (MYND-type zinc finger protein MUB1)
- NDE1 (NADH-ubiquinone reductase (H(+)-translocating) NDE1)
- NET1 (Net1p)
- NNF1 (MIND complex subunit NNF1)
- NRG1 (transcriptional regulator NRG1)
- OLE1 (stearoyl-CoA 9-desaturase)
- OPY1 (Opy1p)
- PCL1 (Pcl1p)
- PDR8 (Pdr8p)
- PET191 (Pet191p)
- PEX14 (Pex14p)
- PHD1 (Phd1p)
- PHO5 (acid phosphatase PHO5)
- PSY3 (Psy3p)
- PTR2 (Ptr2p)
- RFM1 (Rfm1p)
- RHO5 (Rho family GTPase RHO5)
- RIX7 (putative AAA family ATPase RIX7)
- RPL11B (60S ribosomal protein uL5 RPL11B)
- RPL16B (60S ribosomal protein uL13 RPL16B)
- RPL6B (60S ribosomal protein eL6 RPL6B)
- RPN10 (proteasome regulatory particle base subunit RPN10)
- RSF1 (Rsf1p)
- SCP1 (Scp1p)
- SIT1 (siderophore transporter)
- SLK19 (Slk19p)
- SLX5 (SUMO-targeted ubiquitin ligase complex subunit SLX5)
- SMF3 (putative divalent metal ion transporter SMF3)
- SOK2 (Sok2p)
- SPE4 (spermine synthase)
- SPO20 (Spo20p)
- STI1 (Hsp90 cochaperone STI1)
- SVS1 (Svs1p)
- SWI1 (Swi1p)
- TAF3 (Taf3p)
- TIS11 (Tis11p)
- TOS4 (Tos4p)
- VHR2 (Vhr2p)
- VTH1 (signal sequence-binding protein)
- YCK1 (serine/threonine protein kinase YCK1)
- YOX1 (Yox1p)
- YPT10 (Rab family GTPase YPT10)
- ZRT1 (high-affinity Zn(2+) transporter ZRT1)
